Disease: ovarian hyperstimulation syndrome
Species: Drosophila melanogaster
Database: Alliance of Genome Resources disease annotations
Description: An ovarian disease that is characterized by cystic enlargement of the ovaries and a fluid shift from the intravascular to the third space and has symptom abdominal pain, has symptom nausea and has symptom vomiting. This disease is an iatrogenic complication of assisted reproduction technology.
Identifier: DOID:5425
Synonyms: OHSS; ovarian hyperstimulation syndrome, familial gestational spontaneous; ovarian hyperstimulation syndromes; ovarian response to FSH stimulation; secondary Meig's syndrome
Parent terms: is a ovarian disease; is a syndrome
Evidence codes: IEA electronic annotation

Associated genes (6):
- Spn85F (Serpin 85F): implicated via orthology, IEA based on SERPINF1 (Hsa)
- EcR (Ecdysone receptor): implicated via orthology, IEA based on Nr1h3 (Mmu)
- Dop2R (Dopamine 2-like receptor): implicated via orthology, IEA based on Drd2 (Rno)
- Lgr1 (Leucine-rich repeat-containing G protein-coupled receptor 1): implicated via orthology, IEA based on FSHR (Hsa)
- CG43366 (uncharacterized protein): implicated via orthology, IEA based on SERPINF1 (Hsa)
- Pvr (PDGF- and VEGF-receptor related): marker via orthology, IEA based on Kdr (Rno)
